Relations of Homo sapiens JMJD6 in MSigDB transcription factor motif sets, through Pathway Commons

JMJD6 has its expression controlled by HMX1; HSF1; LMO2; PAX5; SP1; TCF3; YY1.